Organism: Homo sapiens
Source: KEA3, BioGRID 2021 library
Content: binding partners from BioGRID

Interacting proteins (10):
- KLHL3 (kelch like family member 3)
- CUL3 (cullin 3)
- SGK1 (serum/glucocorticoid regulated kinase 1)
- STK39 (serine/threonine kinase 39)
- YWHAQ (tyrosine 3-monooxygenase/tryptophan 5-monooxygenase activation protein theta)
- AKT1 (AKT serine/threonine kinase 1)
- BCL6 (BCL6 transcription repressor)
- NEDD4L (NEDD4 like E3 ubiquitin protein ligase)
- KLHL2 (kelch like family member 2)
- HSP90AA1 (heat shock protein 90 alpha family class A member 1)

Kinase: WNK4 (WNK lysine deficient protein kinase 4)
